Organism: Homo sapiens
Source: Enrichr library BioPlex 2017
Set type: proteins that physically interact with the named protein or belong to its complex
Resource: http://bioplex.hms.harvard.edu/

Genes (32):
- PRKACG (protein kinase cAMP-activated catalytic subunit gamma)
- MRPS26 (mitochondrial ribosomal protein S26)
- MRPS25 (mitochondrial ribosomal protein S25)
- MRPS23 (mitochondrial ribosomal protein S23)
- DAP3 (death associated protein 3)
- PRKAR1B (protein kinase cAMP-dependent type I regulatory subunit beta)
- STRBP (spermatid perinuclear RNA binding protein)
- MCAT (malonyl-CoA-acyl carrier protein transacylase)
- MRPS21 (mitochondrial ribosomal protein S21)
- ZNF579 (zinc finger protein 579)
- MRPS2 (mitochondrial ribosomal protein S2)
- MRPS5 (mitochondrial ribosomal protein S5)
- MRPS31 (mitochondrial ribosomal protein S31)
- MRPS14 (mitochondrial ribosomal protein S14)
- MCRS1 (microspherule protein 1)
- MRPS33 (mitochondrial ribosomal protein S33)
- MRPS11 (mitochondrial ribosomal protein S11)
- PRKACB (protein kinase cAMP-activated catalytic subunit beta)
- MRPS34 (mitochondrial ribosomal protein S34)
- TRA2A (transformer 2 alpha homolog)
- MRPS9 (mitochondrial ribosomal protein S9)
- MRPS27 (mitochondrial ribosomal protein S27)
- MRPS28 (mitochondrial ribosomal protein S28)
- MRPS22 (mitochondrial ribosomal protein S22)
- MRPS10 (mitochondrial ribosomal protein S10)
- MRPS7 (mitochondrial ribosomal protein S7)
- MRPS24 (mitochondrial ribosomal protein S24)
- TRMT10B (tRNA methyltransferase 10B)
- NOA1 (nitric oxide associated 1)
- PTCD3 (pentatricopeptide repeat domain 3)
- MRPS6 (mitochondrial ribosomal protein S6)
- MRPS35 (mitochondrial ribosomal protein S35)

Gene list: MRPS15
